microRNA set: AUUUCAG
Species: Mus musculus
Database: miEAA, miRBase Seed family mature

microRNAs (1):
- mmu-miR-205-3p
